(R)-ACECLIDINE
Homo sapiens, Probes & Drugs

Targets (5):
- CHRM1 (cholinergic receptor muscarinic 1): partial agonist; biochemical pActivity 5.0
- CHRM2 (cholinergic receptor muscarinic 2): partial agonist; biochemical pActivity 5.65; cellular pActivity 5.65
- CHRM3 (cholinergic receptor muscarinic 3): partial agonist; biochemical pActivity 5.1
- CHRM4 (cholinergic receptor muscarinic 4): partial agonist; biochemical pActivity 4.8
- CHRM5 (cholinergic receptor muscarinic 5): partial agonist; biochemical pActivity 5.1
